Organism: Rattus norvegicus
Source: Gene Ontology annotations
Aspect: biological process
Evidence codes: ISO sequence orthology

Genes annotated directly (2):
- Foxb1 (forkhead box B1): involved in, ISO
- Tfap2d (transcription factor AP-2 delta): acts upstream of or within, ISO

GO term: inferior colliculus development
The process whose specific outcome is the progression of the inferior colliculus over time, from its formation to the mature structure. The inferior colliculus (IC) (Latin, lower hill) is the principal midbrain nucleus of the auditory pathway and receives input from several more peripheral brainstem nuclei in the auditory pathway, as well as inputs from the auditory cortex. The inferior colliculus has three subdivisions: the central nucleus (CIC), a dorsal cortex (DCIC) by which it is surrounded, and an external cortex (ICX) which is located laterally.
Identifier: GO:0061379
Parent terms: is a animal gross anatomical part developmental process; part of corpora quadrigemina development
